Organism: Homo sapiens
Source: DISEASES (Jensen lab), knowledge channel; confidence from 1 to 5

Genes annotated directly (1):
- SUCLA2 (succinate-CoA ligase ADP-forming subunit beta): confidence 5, MedlinePlus

Term: mitochondrial DNA depletion syndrome 5
A mitochondrial DNA depletion syndrome that is characterized by infantile onset of hypotonia, progressive neurologic deterioration, a hyperkinetic-dystonic movement disorder, external ophthalmoplegia, deafness, and variable renal tubular dysfunction, and has material basis in autosomal recessive inheritance of homozygous or compound heterozygous mutation in the beta subunit of the succinate-CoA ligase gene on chromosome 13q14.
Identifier: DOID:0080124
Synonyms: mitochondrial DNA depletion syndrome 5 (encephalomyopathic with or without methylmalonic aciduria); MITOCHONDRIAL DNA DEPLETION SYNDROME, ENCEPHALOMYOPATHIC FORM WITH METHYLMALONIC ACIDURIA; mitochondrial DNA depletion syndrome, encephalomyopathic form, with methylmalonic aciduria, autosomal recessive; mitochondrial DNA depletion syndrome, encephalomyopathic form, with or without methylmalonic aciduria, autosomal recessive, SUCLA2-related; MTDPS5; SUCLA2-RELATED CONDITION
Parent terms: is a autosomal recessive disease; is a mitochondrial DNA depletion syndrome; is a mitochondrial encephalomyopathy; is a amino acid metabolic disorder
